Set: Vacuolar myopathy
Species: Homo sapiens
Database: Enrichr library Rare Diseases AutoRIF Gene Lists
Set type: genes associated with a disease
Resource: https://amp.pharm.mssm.edu/geneshot/

Genes (48):
AGL, APP, ATG7, BAG3, C5, CA2, CACNA1S, CASQ1, CIC, CLN3, CRYAB, CTNS, DAP, DMD, DNAJB6, DNASE1L1, EPG5, EPM2A, GAA, GNE, GTF2H1, GYG1, HDAC6, HEBP1, HMGCR,
HSPB1, HSPB8, KCNE3, KCNJ2, KEAP1, LAMA2, LAMP2, MAG, MAK, MTM1, MTOR, NAV1, NFE2L2, PFKM, POMC, REN, SCN4A, SIL1, SQSTM1, TCAP, TRIM32, VCP, VMA21
